Organism: Homo sapiens
Source: miEAA, miRTarBase mature

microRNAs (61):
hsa-let-7a-5p, hsa-let-7e-5p, hsa-miR-1184, hsa-miR-1205, hsa-miR-1233-5p, hsa-miR-124-5p, hsa-miR-1253, hsa-miR-145-5p, hsa-miR-147b-3p, hsa-miR-17-3p, hsa-miR-194-3p, hsa-miR-203a-3p, hsa-miR-2116-5p, hsa-miR-22-5p, hsa-miR-222-3p, hsa-miR-3158-5p, hsa-miR-3163, hsa-miR-33a-3p, hsa-miR-3529-5p, hsa-miR-3613-3p, hsa-miR-365a-3p, hsa-miR-365b-3p, hsa-miR-3662, hsa-miR-375-3p, hsa-miR-379-5p,
hsa-miR-409-3p, hsa-miR-4255, hsa-miR-4418, hsa-miR-4428, hsa-miR-4451, hsa-miR-455-3p, hsa-miR-4650-3p, hsa-miR-4677-5p, hsa-miR-4684-3p, hsa-miR-4706, hsa-miR-4712-5p, hsa-miR-4749-5p, hsa-miR-4756-3p, hsa-miR-495-3p, hsa-miR-5007-5p, hsa-miR-509-3-5p, hsa-miR-509-3p, hsa-miR-509-5p, hsa-miR-5090, hsa-miR-5195-3p, hsa-miR-548av-3p, hsa-miR-5688, hsa-miR-577, hsa-miR-6079, hsa-miR-6499-3p,
hsa-miR-671-5p, hsa-miR-676-5p, hsa-miR-6775-5p, hsa-miR-6778-5p, hsa-miR-6804-3p, hsa-miR-6809-5p, hsa-miR-6828-5p, hsa-miR-7-1-3p, hsa-miR-7-2-3p, hsa-miR-744-5p, hsa-miR-770-5p

microRNA set: VGLL4
